Gene set: H3K4me3_Fetal Brain (part 1 of 3)
Species: Homo sapiens
Database: Harmonizome dataset Roadmap Epigenomics Histone Modification Site Profiles
Set type: histone modification site profile
Association: gene-histone modification site profile associations by modification of histone near gene in cell or tissue
Measurement: histone DNA-binding by ChIP-seq

Genes (6058):
A4GALT, AAGAB, AARD, AARSD1, AASDH, AATF, ABAT, ABCA5, ABCB4, ABCB7, ABCC3, ABCC4, ABCC8, ABCG2, ABHD1, ABHD11, ABHD12B, ABHD14A, ABHD14A-ACY1, ABHD14B, ABHD18, ABHD5, ABITRAM, ABL1, ABLIM2,
ABRAXAS1, ABT1, ABTB1, ACAA1, ACACA, ACAD10, ACAD8, ACADL, ACADS, ACADSB, ACAN, ACAP2, ACBD4, ACCS, ACD, ACE, ACER2, ACER3, ACHE, ACO1, ACO2, ACOT12, ACOT4, ACOT9, ACOXL,
ACP1, ACP2, ACRBP, ACSF2, ACSL1, ACSL6, ACSS1, ACTA2, ACTC1, ACTL6B, ACTR1A, ACTR3C, ACTR5, ACTR6, ACVR1, ACVR1C, ACVRL1, ACY1, ACYP2, ADA, ADAM11, ADAM15, ADAM17, ADAM19, ADAM32,
ADAM5, ADAM8, ADAM9, ADAMTS1, ADAMTS12, ADAMTS14, ADAMTS16, ADAMTS18, ADAMTS19, ADAMTS20, ADAMTS3, ADAMTSL1, ADAMTSL4, ADARB1, ADAT2, ADAT3, ADCK1, ADCK5, ADCY9, ADGB, ADGRL4, ADH5, ADI1, ADIPOR2, ADK,
ADORA2A-AS1, ADPRH, ADPRM, ADRA1A, ADRA1D, ADRA2C, ADRB2, AEBP1, AFAP1L1, AFF1, AFG1L, AFG2A, AFG3L1P, AFG3L2, AFMID, AFTPH, AGA, AGBL2, AGBL4, AGFG2, AGK, AGMAT, AGPAT3, AGRN, AGTR1,
AHCTF1, AHCY, AHI1, AHI1-DT, AHSA1, AHSA2P, AIDA, AIFM2, AIFM3, AIG1, AIMP2, AIP, AIRE, AIRIM, AK5, AK7, AK8, AK9, AKAIN1, AKAP10, AKAP11, AKAP13, AKAP5, AKAP7, AKIP1,
AKR1E2, AKR7A2, AKR7A3, ALDH1A2, ALDH1A3, ALDH1B1, ALDH1L1, ALDH1L2, ALDH5A1, ALDH6A1, ALDOA, ALDOC, ALG1, ALG10, ALG10B, ALG11, ALG12, ALG14, ALG6, ALG8, ALKAL1, ALKBH1, ALKBH4, ALKBH6, ALOX12,
ALOX12P2, ALOX5, ALPL, ALS2, ALS2CL, ALX1, ALX4, ALYREF, AMACR, AMDHD1, AMIGO1, AMIGO2, AMMECR1L, AMN, AMN1, AMOT, AMT, AMZ1, AMZ2, AMZ2P1, ANAPC1, ANAPC11, ANAPC13, ANAPC15, ANAPC16,
ANAPC7, ANGPTL4, ANK1, ANK3, ANKEF1, ANKFN1, ANKHD1, ANKHD1-EIF4EBP3, ANKIB1, ANKLE2, ANKRA2, ANKRD12, ANKRD13D, ANKRD18B, ANKRD18DP, ANKRD20A1, ANKRD20A11P, ANKRD20A5P, ANKRD26, ANKRD27, ANKRD28, ANKRD29, ANKRD30B, ANKRD31, ANKRD34C,
ANKRD35, ANKRD36, ANKRD36B, ANKRD36BP2, ANKRD40, ANKRD42, ANKRD45, ANKRD49, ANKRD53, ANKRD55, ANKRD6, ANKRD63, ANKS3, ANO1, ANO10, ANO3, ANO5, ANP32E, ANXA11, ANXA2, ANXA3, ANXA4, ANXA5, ANXA7, AOPEP,
AOX1, AP1B1, AP1S3, AP2A1, AP3B1, AP3D1, AP3M1, AP3M2, AP3S1, AP4B1, AP4E1, AP5M1, AP5S1, AP5Z1, APAF1, APBA3, APBB1IP, APBB2, APBB3, APCDD1L, APEX1, APEX2, APH1B, APIP, APOBEC3F,
APOBEC3G, APOBEC4, APOC1, APOC1P1, APOL6, APOM, APOO, APOOL, APRT, APTX, AQP11, AQP3, AQP5, AQR, ARAP1, AREG, AREL1, ARFGAP1, ARFGEF2, ARFIP1, ARFIP2, ARFRP1, ARHGAP1, ARHGAP10, ARHGAP11A,
ARHGAP12, ARHGAP19, ARHGAP19-SLIT1, ARHGAP22, ARHGAP23, ARHGAP24, ARHGAP26, ARHGAP36, ARHGAP42, ARHGAP45, ARHGAP5, ARHGAP6, ARHGDIA, ARHGEF10, ARHGEF16, ARHGEF17, ARHGEF18, ARHGEF28, ARHGEF3, ARHGEF37, ARHGEF40, ARID3B, ARID4B, ARID5B, ARIH2,
ARK2N, ARL1, ARL14EP, ARL15, ARL16, ARL17A, ARL2, ARL2-SNX15, ARL3, ARL5C, ARL6, ARMC2, ARMC3, ARMC5, ARMC6, ARMC7, ARMC8, ARMC9, ARMH1, ARNT2, ARPC1B, ARPC4, ARPC4-TTLL3, ARPC5, ARPIN,
ARPIN-AP3S2, ARRDC2, ARSA, ARSJ, ARSK, ART5, ARTN, ARV1, AS3MT, ASAH1, ASAH2B, ASB13, ASB16-AS1, ASB7, ASCC2, ASCC3, ASF1B, ASH1L, ASL, ASPDH, ASPHD2, ASS1, ATAD1, ATAD3A, ATAD3B,
ATE1, ATF1, ATF5, ATF6, ATF6B, ATG10, ATG101, ATG12, ATG14, ATG16L2, ATG2B, ATG3, ATG4A, ATG4B, ATG4C, ATG4D, ATG9A, ATM, ATOH1, ATOSA, ATOX1, ATP10A, ATP10D, ATP11A, ATP12A,
ATP13A2, ATP1A1-AS1, ATP1B1, ATP23, ATP5F1C, ATP5MC1, ATP5MC2, ATP5ME, ATP5MK, ATP5PB, ATP5PF, ATP6AP1, ATP6AP2, ATP6V0A2, ATP6V0D1, ATP6V1C2, ATP6V1D, ATP6V1G2, ATP7B, ATP8A2, ATP8B2, ATP9B, ATPAF2, ATR, ATRAID,
ATRNL1, ATXN1L, ATXN7L2, AUNIP, AURKA, AURKAIP1, AURKC, AVEN, AVPI1, AXDND1, AXIN1, AXL, B2M, B3GALNT2, B3GALT5-AS1, B3GALT6, B3GNT4, B4GALNT2, B4GALNT3, B4GALT6, BAALC-AS2, BABAM2, BAG1, BAG2, BAG3,
BAG4, BAIAP2L1, BAIAP3, BANF1, BANF2, BANK1, BAP1, BARX2, BATF3, BAX, BBLN, BBOF1, BBS12, BBS4, BBS5, BCAM, BCAS2, BCAS3, BCAS4, BCAT2, BCCIP, BCHE, BCKDHA, BCKDHB, BCKDK,
BCL2L11, BCL2L12, BCL3, BCL6B, BCL9L, BCO2, BDKRB2, BEAN1, BEND6, BEST1, BET1, BET1L, BFAR, BHLHE40, BHMT, BICC1, BICDL1, BIK, BIN3, BIRC2, BIRC3, BIRC6, BIVM, BLM, BLOC1S3,
BLOC1S5, BLOC1S5-TXNDC5, BLTP2, BLVRA, BLZF1, BMAL1, BMF, BMP8A, BMP8B, BMPER, BMPR1A, BMS1, BMS1P1, BMS1P4, BNC2, BNIP1, BOC, BOD1L1, BOK, BOK-AS1, BOLA3, BOLA3-DT, BOLL, BOP1, BPGM,
BRAP, BRCA1, BRCA2, BRCC3, BRD3OS, BRD4, BRD8, BRF1, BRF2, BRIP1, BRIX1, BRK1, BRME1, BRMS1L, BROX, BRWD1, BST1, BTBD17, BTBD3, BTBD7, BTBD9, BTD, BTF3, BTF3L4, BTG4,
BTN2A3P, BTN3A1, BTN3A2, BTN3A3, BUB1, BUD13, BZW2, C10orf53, C11ORF48, C11orf65, C11orf68, C11orf71, C11orf91, C12orf42, C12orf43, C12orf56, C12orf60, C12orf75, C14orf119, C14orf39, C14orf93, C16orf46, C16orf95, C18orf54, C19orf25,
C19orf44, C19orf47, C19orf73, C1orf122, C1orf159, C1orf174, C1orf220, C1orf52, C1orf53, C1orf74, C1orf87, C1QBP, C1QL1, C1QL4, C1QTNF1, C1QTNF3, C1R, C1RL-AS1, C20orf96, C21orf58, C22orf23, C2CD2, C2CD4C, C2orf15, C2orf42,
C2orf80, C3orf52, C3orf62, C3orf80, C4orf33, C4orf36, C5orf22, C5orf52, C5orf63, C6orf118, C6orf120, C6orf52, C6orf89, C7orf25, C7orf57, C8orf33, C8orf48, C8orf58, C9orf163, C9orf43, C9orf78, CA11, CA13, CA14, CA3,
CA5B, CA5BP1, CA7, CA8, CAB39L, CABCOCO1, CABP1, CABYR, CACNA1D, CACNA2D3, CACNB4, CACTIN-AS1, CAD, CADPS2, CALB1, CALCOCO1, CALCOCO2, CALCR, CAMK1, CAMK2N2, CAMSAP1, CAMTA1, CAMTA2, CAND2, CANX,
CAPN10, CAPN15, CAPRIN2, CAPS2, CAPZA1, CARD10, CARD8-AS1, CARF, CARINH, CARS2, CARTPT, CASC3, CASK, CASP3, CASP8AP2, CAST, CASTOR1, CATSPERE, CBLN1, CBX2, CBX6, CBX7, CBX8, CBY1, CC2D1A,
CC2D2A, CCDC102A, CCDC107, CCDC121, CCDC122, CCDC124, CCDC13, CCDC134, CCDC137, CCDC138, CCDC14, CCDC144BP, CCDC144CP, CCDC144NL, CCDC15, CCDC150, CCDC157, CCDC163, CCDC167, CCDC169, CCDC169-SOHLH2, CCDC170, CCDC171, CCDC174, CCDC178,
CCDC180, CCDC181, CCDC185, CCDC191, CCDC28A, CCDC28B, CCDC3, CCDC38, CCDC39, CCDC57, CCDC59, CCDC6, CCDC62, CCDC63, CCDC68, CCDC69, CCDC81, CCDC82, CCDC83, CCDC85B, CCDC9, CCDC92, CCDC97, CCKAR, CCKBR,
CCL2, CCM2, CCNA1, CCNB2, CCND3, CCNE1, CCNE2, CCNF, CCNI, CCNL2, CCNP, CCNQ, CCPG1, CCS, CCT2, CCT5, CCT6A, CCT6A2P, CCT7, CCZ1, CCZ1B, CD274, CD2BP2, CD302, CD320,
CD34, CD55, CD58, CD70, CD82, CD8A, CD8B, CD9, CD99L2, CD99P1, CDADC1, CDC123, CDC14A, CDC16, CDC20B, CDC23, CDC25A, CDC26, CDC37, CDC42BPG, CDC6, CDCA3, CDCA4, CDCA5, CDH13,
CDH15, CDH23, CDH9, CDHR1, CDK10, CDK11A, CDK11B, CDK16, CDK19, CDK2AP2, CDK5RAP1, CDK5RAP3, CDK7, CDK8, CDK9, CDKL2, CDKN2A, CDKN2AIP, CDKN2B, CDKN2B-AS1, CDKN3, CDNF, CDPF1, CDR2, CDS1,
CDT1, CDYL2, CEBPA, CEBPZ, CECR2, CECR7, CELF4, CELF6, CELSR1, CEMP1, CENATAC, CENPA, CENPF, CENPH, CENPK, CENPL, CENPN, CENPP, CEP104, CEP112, CEP131, CEP135, CEP15, CEP152, CEP162,
CEP164, CEP170B, CEP19, CEP192, CEP41, CEP43, CEP44, CEP55, CEP57, CEP68, CEP72, CEP76, CEP83, CEP95, CERCAM, CERKL, CERT1, CES1P1, CES2, CFAP100, CFAP119, CFAP144, CFAP161, CFAP206, CFAP20DC,
CFAP210, CFAP221, CFAP251, CFAP263, CFAP300, CFAP36, CFAP410, CFAP418, CFAP43, CFAP44, CFAP46, CFAP47, CFAP53, CFAP58, CFAP61, CFAP65, CFAP68, CFAP70, CFAP73, CFAP74, CFAP90, CFAP91, CFAP92, CFAP95, CFDP1,
CFL1P1, CFTR, CGN, CGNL1, CGREF1, CGRRF1, CH25H, CHAC1, CHAC2, CHAD, CHAF1B, CHCHD1, CHCHD10, CHCHD3, CHCHD5, CHCHD6, CHCHD7, CHD3, CHD6, CHD9, CHDH, CHEK2, CHFR, CHLSN, CHMP2B,
CHMP4A, CHMP4C, CHMP5, CHMP6, CHN1, CHP2, CHPF, CHRAC1, CHRD, CHRDL2, CHRM1, CHRNA7, CHRNB4, CHST12, CHST13, CHST14, CHST6, CHST9, CHTF18, CHTF8, CHUK, CHURC1, CHURC1-FNTB, CIAO1, CIAO2B,
CIAO3, CIAPIN1, CIART, CIB1, CIB2, CIBAR1, CIBAR1-DT, CIDEA, CIDEB, CIDECP1, CILP2, CIMAP3, CIMIP2C, CIMIP6, CINP, CIP2A, CIPC, CISD2, CISD3, CISH, CIT, CITED1, CITED4, CIZ1, CKAP2L,
CKLF, CKLF-CMTM1, CKMT2, CKS1B, CLASP1, CLBA1, CLCC1, CLCN2, CLCN5, CLCN7, CLDN1, CLDN11, CLDN12, CLDN23, CLDN3, CLEC2B, CLEC2L, CLGN, CLHC1, CLMN, CLN6, CLN8, CLNS1A, CLOCK, CLPSL2,
CLPTM1L, CLSTN3, CLTC, CLTCL1, CLUH, CLUL1, CLXN, CLYBL, CMC1, CMC2, CMC4, CMKLR1, CMKLR2, CMPK1, CMPK2, CMSS1, CMTM2, CMTM4, CMTM8, CMYA5, CNGA3, CNIH1, CNOT10, CNOT11, CNOT6L,
CNOT7, CNOT8, CNOT9, CNP, CNPY1, CNPY4, CNST, CNTN5, CNTN6, CNTNAP3, CNTNAP3B, CNTROB, COA1, COA4, COBL, COBLL1, COCH, COG1, COG6, COG7, COG8, COL14A1, COL18A1, COL1A2, COL21A1,
COL22A1, COL23A1, COL25A1, COL2A1, COL4A1, COL4A2, COL4A3, COL4A4, COL5A1, COL6A2, COMMD1, COMMD10, COMMD4, COPB1, COPB2, COPE, COPG1, COPG2, COPS2, COPS7A, COPS9, COPZ1, COQ10B, COQ3, COQ4,
COQ5, COQ6, COQ8A, COQ9, CORO1B, CORO2A, COX11, COX17, COX4I1, COX6A2, COX7A2L, COXFA4, COXFA4L2, CPAP, CPEB1, CPED1, CPLANE2, CPLX3, CPNE4, CPNE5, CPNE7, CPNE8, CPPED1, CPQ, CPSF1,
CPSF2, CPSF4, CPSF7, CPT1C, CPTP, CPVL, CPXM1, CR1, CR1L, CR2, CRABP2, CRACDL, CRACR2A, CRACR2B, CRADD, CREB3L4, CREBRF, CREG1, CREG2, CRELD1, CRELD2, CRIM1, CRIP1, CRIP2, CRIP3,
CRIPT, CRISP2, CRISPLD2, CROCC, CROT, CRPPA, CRTAP, CRTC1, CRYBA2, CRYGD, CRYGN, CRYL1, CRYZ, CSGALNACT2, CSKMT, CSNK1D, CSNK1G1, CSNK1G2, CSNK2A2, CSPG4, CSTB, CSTF1, CSTF2, CSTPP1, CT62,
CTBS, CTDP1, CTDSPL, CTH, CTHRC1, CTNNA1, CTNNAL1, CTNNBIP1, CTNS, CTR9, CTSC, CTSF, CTSH, CTSL, CTSO, CTSZ, CTTN, CTU1, CTU2, CTXN2, CUEDC2, CUL4A, CUL9, CUTC, CWC25,
CWC27, CWF19L1, CWH43, CXCL1, CXCL14, CXCL16, CXCL2, CXCL3, CXCL5, CXCL6, CXorf58, CYB561, CYB561A3, CYB561D2, CYB5A, CYB5B, CYB5D1, CYB5D2, CYB5R1, CYB5R5, CYBC1, CYC1, CYCS, CYGB, CYLD,
CYP20A1, CYP24A1, CYP27A1, CYP27C1, CYP2J2, CYP2U1, CYP39A1, CYP4V2, CYP4X1, CYRIB, CYSTM1, CZIB, DAAM2, DACH2, DACT2, DAPK2, DARS2, DAW1, DBF4, DBF4B, DBI, DBT, DBX2, DCAF11, DCAF12L1,
DCAF12L2, DCAF13, DCAF15, DCAF17, DCAF6, DCAKD, DCBLD1, DCDC1, DCHS2, DCLRE1A, DCLRE1B, DCPH1, DCPS, DCTD, DCTN4, DCTN5, DCTN6, DCTPP1, DCUN1D1, DCUN1D2, DCUN1D3, DCXR, DDB1, DDI2, DDIT4,
DDIT4L, DDOST, DDR2, DDX11, DDX11L2, DDX12P, DDX18, DDX19A, DDX41, DDX42, DDX46, DDX49, DDX5, DDX51, DDX54, DDX55, DDX59, DDX60, DDX60L, DECR2, DEDD, DEF8, DEGS2, DEMA1, DENND10,
DENND10P1, DENND2C, DENND3, DENND4B, DENND5A, DENR, DEPDC1, DEPDC1B, DEPTOR, DERA, DERL2, DERL3, DESI1, DET1, DEUP1, DEXI, DFFB, DGAT2, DGCR5, DGCR6, DGCR6L, DGKD, DGKE, DGKK, DGKQ,
DGKZ, DHDH, DHFR, DHH, DHODH, DHRS11, DHRS12, DHRS3, DHRS4, DHRS4L1, DHRS4L2, DHRS7B, DHX29, DHX35, DHX38, DHX57, DIAPH3, DIDO1, DIPK1A, DIPK1C, DIRAS1, DIRAS3, DIRC3, DIS3, DIS3L2,
DISC1, DKC1, DKFZp451B082, DLAT, DLC1, DLD, DLEU7, DLG1, DLK1, DLL3, DLL4, DLX4, DMAC2, DMAC2L, DMC1, DMD, DMRT2, DMRT3, DMWD, DMXL1, DNAAF10, DNAAF11, DNAAF3, DNAAF4-CCPG1, DNAAF5,
DNAAF8, DNAH10, DNAH11, DNAH12, DNAH14, DNAH3, DNAH6, DNAH8, DNAH9, DNAI2, DNAI3, DNAI7, DNAJA3, DNAJB11, DNAJB2, DNAJB4, DNAJB9, DNAJC10, DNAJC13, DNAJC14, DNAJC17, DNAJC18, DNAJC19, DNAJC21, DNAJC24,
DNAJC27, DNAJC27-AS1, DNAJC28, DNAJC3, DNAJC4, DNAL1, DNASE1L1, DNASE2, DNHD1, DNLZ, DNM1P46, DNMBP, DNPEP, DNPH1, DOCK1, DOCK11, DOCK3, DOCK5, DOCK6, DOCK7, DOCK8, DOCK9, DOK1, DOLK, DONSON,
DORIP1, DPCD, DPH2, DPH3, DPH5, DPH6, DPM1, DPP3, DPP6, DPP7, DPP8, DPP9, DPY30, DPYD, DPYS, DPYSL4, DRAM1, DRAM2, DRAP1, DRAXIN, DRC1, DRC11, DRC2, DRC5, DRC7,
DRC9, DRD1, DRD2, DRD4, DRD5, DRG1, DRG2, DROSHA, DSCC1, DSN1, DSP, DTD2, DTNBP1, DTWD1, DTWD2, DTX1, DTX2, DTX3, DTX3L, DTYMK, DUOX1, DUOX2, DUS2, DUS4L, DUSP10,
DUSP16, DUSP23, DUSP4, DUSP5, DUSP6, DUT, DVL3, DYDC1, DYDC2, DYM, DYNC2H1, DYNC2I1, DYNC2I2, DYNC2LI1, DYNLRB1, DYNLRB2, DYNLT2, DYNLT2B, DYNLT5, DYRK1A, DYSF, DZANK1, DZIP1L, DZIP3, E2F8,
EAF2, EARS2, EBF1, EBF2, EBF3, EBP, ECD, ECE1, ECH1, ECHDC1, ECHDC3, ECHS1, ECI1, ECI2, ECRG4, ECSIT, ECT2L, EDA, EDEM2, EDEM3, EDNRA, EEF1AKMT1, EEF1AKMT3, EEF1B2, EEF1D,
EEF1G, EFCAB10, EFCAB12, EFCAB13, EFCAB7, EFEMP2, EFHC1, EFHC2, EFHD1, EFHD2, EFNA1, EFNA4, EFNA5, EFNB3, EFS, EGFL6, EGFLAM, EGR4, EHD4, EHHADH, EID3, EIF1AD, EIF2AK4, EIF2B1, EIF2B2,
EIF2B3, EIF2B4, EIF2B5, EIF2D, EIF2S1, EIF2S2, EIF2S3, EIF3B, EIF3D, EIF3F, EIF3G, EIF3I, EIF3K, EIF4A3, EIF4E1B, EIF4E2, EIF4E3, EIF4EBP3, ELAPOR2, ELAVL4, ELK1, ELL3, ELMO2, ELMOD3, ELN,
ELOA, ELOF1, ELOVL1, ELOVL3, ELOVL7, ELP1, ELP2, ELP3, ELP4, EMB, EMBP1, EMC1, EMC2, EMC7, EMC8, EME1, EMG1, EMILIN2, EMILIN3, EML3, EML5, EML6, EMP2, EMSY, EN2,
ENDOD1, ENDOV, ENKD1, ENKUR, ENO4, ENOX2, ENPEP, ENPP1, ENPP2, ENPP4, ENPP5, ENTPD2, ENTPD3, ENTPD5, ENTPD7, ENTPD8, ENTR1, ENTREP2, ENY2, EOGT, EPB41L4A, EPB41L4B, EPHA10, EPHA6, EPHA8,
EPHX2, EPHX3, EPHX4, EPM2A, EPRS1, EPSTI1, ERAL1, ERBB2, ERBB3, ERCC2, ERCC3, ERCC4, ERCC6, ERCC6L, ERCC6L2, ERCC6L2-AS1, ERCC8, EREG, ERG28, ERGIC2, ERGIC3, ERI2, ERICH3, ERICH5, ERICH6,
ERICH6B, ERLIN1, ERLIN2, ERMARD, ERMP1, ERN1, ERO1B, ERP29, ERP44, ERRFI1, ERVMER34-1, ESAM, ESR2, ESRP1, ESRRG, ESX1, ESYT3, ETF1, ETFA, ETFB, ETFRF1, ETNK2, ETNPPL, ETV7, EXD3,
EXO5, EXOC2, EXOC3, EXOC3-AS1, EXOC5, EXOSC1, EXOSC10, EXOSC2, EXOSC3, EXOSC5, EXOSC7, EXOSC9, EYA3, F2RL1, FA2H, FAAH, FABP3, FADS3, FADS6, FAF2, FAH, FAHD1, FAHD2A, FAHD2B, FAM110A,
FAM110C, FAM111A, FAM114A1, FAM117A, FAM120A, FAM120A2P, FAM131B, FAM131C, FAM13A, FAM149B1, FAM151B, FAM161A, FAM161B, FAM163B, FAM167A, FAM168B, FAM174A, FAM174C, FAM184A, FAM185A, FAM201A, FAM20A, FAM20B, FAM216A, FAM217B,
FAM229B, FAM241B, FAM24B, FAM24B-CUZD1, FAM27C, FAM27E5, FAM3A, FAM3B, FAM47E-STBD1, FAM53A, FAM66B, FAM66D, FAM66E, FAM76A, FAM81A, FAM86B1, FAM86C1P, FAM86DP, FAM86EP, FAM86FP, FAM89A, FAM90A1, FAM91A1, FAN1, FANCA,
FANCB, FANCD2, FANCI, FAR1, FARP2, FARS2, FARSB, FASN, FASTKD2, FASTKD3, FASTKD4, FAU, FBF1, FBH1, FBL, FBLL1, FBLN2, FBLN5, FBRSL1, FBXL12, FBXL15, FBXL18, FBXL19, FBXL21P, FBXL4,
FBXL6, FBXL9P, FBXO16, FBXO17, FBXO2, FBXO22, FBXO25, FBXO38, FBXO4, FBXO45, FBXO47, FBXO48, FBXO8, FBXW10, FBXW10B, FBXW11, FBXW8, FBXW9, FCF1, FCHSD1, FCHSD2, FCSK, FDX1, FDX2, FDXACB1,
FDXR, FEN1, FER1L5, FERRY3, FES, FFAR4, FGF10, FGF14-IT1, FGF19, FGF22, FGF4, FGF5, FGFR1OP2, FGFR4, FGGY, FGL2, FHAD1, FHIP1A, FHIP1B, FHIP2B, FHIT, FHOD1, FIBCD1, FICD, FIG4,
FIGLA, FILIP1, FIRRM, FKBP11, FKBP15, FKRP, FKTN, FLCN, FLJ16779, FLJ21408, FLJ30679, FLJ45079, FLT1, FLT3, FLT3LG, FLT4, FLVCR2, FLYWCH2, FMC1, FMNL1, FMO5, FN1, FN3K, FN3KRP, FNDC1,
FNDC4, FNIP1, FOS, FOSL1, FOSL2, FOXC1, FOXD1, FOXF2, FOXI2, FOXI3, FOXJ1, FOXM1, FOXO3, FOXO4, FOXP2, FOXQ1, FOXRED1, FOXRED2, FPGT, FPGT-TNNI3K, FRA10AC1, FRAS1, FREM2, FREM3, FRG1,
FRG1BP, FRMD3, FRMD8, FRMPD1, FRRS1L, FRS3, FRZB, FSAF1, FSIP1, FSIP2, FST, FTCDNL1, FTO, FUBP3, FUCA1, FXYD5, FXYD7, FYCO1, FYRD1, FZD10, FZD3, FZD4, FZD9, G0S2, G6PD,
GAA, GAB1, GAB2, GAB3, GABPA, GABRA3, GABRD, GABRE, GABRG1, GABRG2, GABRQ, GADD45B, GADL1, GAL, GALK1, GALK2, GALM, GALNS, GALNT12, GALNT16, GALNT17, GALNT3, GALNT4, GALNT6, GALNT7,
GALNTL6, GALR1, GAN, GANC, GARRE1, GART, GAS2, GAS2L3, GASK1A, GATAD2A, GATB, GATC, GATD1, GATD3, GBA1LP, GBGT1, GBX1, GCC2, GCHFR, GCOM1, GCSH, GDAP2, GDF10, GDF5, GDF7,
GDPGP1, GEM, GEMIN2, GEMIN6, GEMIN7, GEMIN8, GEN1, GFER, GFM2, GFPT2, GFRA3, GFUS, GGA1, GGACT, GGCX, GGPS1, GHDC, GID4, GID8, GINM1, GINS2, GINS3, GINS4, GIPC1, GIPC2,
GJA3, GJB2, GJB3, GJB6, GJD2, GK, GK5, GKAP1, GLB1L, GLB1L2, GLB1L3, GLDN, GLE1, GLI2, GLI4, GLIPR1L2, GLIPR2, GLMP, GLOD4, GLP1R, GLRA1, GLRA3, GLRB, GLRX5, GLS2,
GLT1D1, GLT8D1, GLT8D2, GLUD2, GLYATL1, GLYCTK, GLYR1, GM2A, GMDS, GMEB1, GMEB2, GMIP, GMNC, GMPPA, GMPR, GMPR2, GNA14, GNAI3, GNAL, GNAS, GNAS-AS1, GNB1L, GNG10, GNG11, GNG3,
GNG7, GNL3, GNL3L, GNMT, GNPAT, GNPDA2, GNPTG, GNS, GOLGA1, GOLGA2, GOLGA3, GOLGA5, GOLGB1, GOLPH3L, GOLT1A, GOLT1B, GON7, GORAB, GORASP1, GOSR2, GOT1, GPALPP1, GPAM, GPAT3, GPATCH2,
GPATCH4, GPBP1L1, GPC5, GPD1, GPKOW, GPN1, GPR107, GPR137C, GPR150, GPR153, GPR155, GPR157, GPR161, GPR3, GPR52, GPR6, GPR61, GPR63, GPR78, GPR83, GPRC5A, GPRIN2, GPS1, GPS2, GPX7,
GRAMD1B, GRAMD1C, GRB2, GREB1L, GRHL1, GRIK2, GRIN1, GRIPAP1, GRK4, GRK6, GRM5, GRM6, GRM8, GRN, GRPEL1, GRPEL2, GRTP1, GSAP, GSC, GSE1, GSG1L, GSS, GSTCD, GSTM1, GSTM2,
GSTM4, GSTM5, GSTO2, GSTT1, GSTZ1, GTF2A2, GTF2E1, GTF2E2, GTF2F2, GTF2H1, GTF2H2C, GTF2H2C_2, GTF2H3, GTF2H5, GTF3C1, GTF3C2, GTF3C5, GTF3C6, GTPBP10, GTPBP4, GTSE1, GUCY2EP, GUSBP2, GUSBP4, GUSBP5
